GO term: regulation of double-strand break repair via nonhomologous end joining
Species: Gallus gallus
Database: Gene Ontology annotations
Description: Any process that modulates the frequency, rate or extent of double-strand break repair via nonhomologous end joining.
Identifier: GO:2001032
Synonyms: regulation of NHEJ
Parent terms: is a regulation of double-strand break repair
Regulates: regulates double-strand break repair via nonhomologous end joining
Child terms with annotated genes: negative regulation of double-strand break repair via nonhomologous end joining (5); positive regulation of double-strand break repair via nonhomologous end joining (7)
Aspect: biological process
Evidence codes: IEA electronic annotation; ISS sequence or structural similarity

Genes annotated directly (1):
- POT1 (protection of telomeres 1): involved in, IEA

Shown not to apply (1):
- ACTR2 (ARP2 actin related protein 2): involved in, ISS

Further genes annotated to more specific terms (12):
PRKDC, SHLD3, KMT5B, SMCHD1, HSF1, SHLD2, ERCC6, MRE11, RIF1, PARP3, A0A8V0YFQ4, NUDT16L1
